# CACGUGC

Organism: Homo sapiens
Source: miEAA, miRBase Seed family mature

microRNAs (1):
- hsa-miR-6767-3p
